SMARCA1
Homo sapiens, miEAA, miRTarBase mature

microRNAs (5):
- hsa-let-7b-5p
- hsa-miR-1-3p
- hsa-miR-148b-3p
- hsa-miR-30a-5p
- hsa-miR-9-5p
